# RP11-983P16.4

Organism: Homo sapiens
Source: miEAA, NPInter mature

microRNAs (25):
- hsa-miR-106a-3p
- hsa-miR-1249-3p
- hsa-miR-149-3p
- hsa-miR-18a-3p
- hsa-miR-18b-5p
- hsa-miR-214-5p
- hsa-miR-28-3p
- hsa-miR-29a-5p
- hsa-miR-29b-2-5p
- hsa-miR-324-3p
- hsa-miR-335-3p
- hsa-miR-338-3p
- hsa-miR-340-5p
- hsa-miR-346
- hsa-miR-361-3p
- hsa-miR-433-3p
- hsa-miR-452-3p
- hsa-miR-4676-3p
- hsa-miR-495-3p
- hsa-miR-532-3p
- hsa-miR-5688
- hsa-miR-6835-3p
- hsa-miR-760
- hsa-miR-877-3p
- hsa-miR-892c-3p
